Organism: Arabidopsis thaliana
Source: Gene Ontology annotations
Aspect: cellular component
Evidence codes: IBA biological aspect of ancestor; IEA electronic annotation

Genes annotated directly: part of, IEA; IBA (5):
AT3G05060, AT3G12860, AT5G27120, AT5G27140, NOP56

Genes annotated directly: part of, IBA (4):
- AT5G20160 (Ribosomal protein L7Ae/L30e/S12e/Gadd45 family protein)
- AT5G52490 (Fibrillarin family protein)
- FIB1 (fibrillarin 1)
- FIB2 (fibrillarin 2)

GO term: box C/D methylation guide snoRNP complex
A ribonucleoprotein complex containing a box C/D type RNA that is capable of ribose-2'-O-methylation of target RNAs. Box C/D type RNAs are widespread in eukaryotes and in Archaea, suggesting that an RNA-based guide mechanism for directing specific RNA 2'-O-ribose methylations was present in the common ancestor of Archaea and Eukarya.
Identifier: GO:0031428
Synonyms: box C/D snoRNP ribose 2'-O methylase complex
Parent terms: is a box C/D RNP complex
